Notch signaling pathway
Rattus norvegicus, PANTHER Pathway, Enrichment Map gene sets

Identifier: P00045
Note: members projected from human orthologs

Genes (14):
- Maml1 (mastermind-like transcriptional coactivator 1)
- Notch3 (notch receptor 3)
- Notch1 (notch receptor 1)
- Dlk1 (delta like non-canonical Notch ligand 1)
- Numb (NUMB, endocytic adaptor protein)
- Cirsr (corepressor of RBPJ and splicing regulator)
- Jag2 (jagged canonical Notch ligand 2)
- Notch2 (notch receptor 2)
- Dll4 (delta like canonical Notch ligand 4)
- Ncor2 (nuclear receptor co-repressor 2)
- Jag1 (jagged canonical Notch ligand 1)
- Notch4 (notch receptor 4)
- Rbpjl (recombination signal binding protein for immunoglobulin kappa J region-like)
- Dll3 (delta like canonical Notch ligand 3)
